Organism: Danio rerio
Source: FishEnrichr library GO Cellular Component 2018
Set type: genes annotated to a Gene Ontology cellular component

Genes (10):
ddx6, ddx61, fmr1, fxr1, fxr2, smn1, sumo1, tdrd7a, tdrd7b, uhmk1

Gene list: ribonucleoprotein granule (GO:0035770)
